# regulation of natural killer cell cytokine production

Organism: Canis lupus familiaris
Source: Gene Ontology annotations
Aspect: biological process
Evidence codes: IEA electronic annotation

Any process that modulates the frequency, rate, or extent of natural killer cell cytokine production.

Genes annotated directly (1):
- CALHM6 (calcium homeostasis modulator family member 6): involved in, IEA

Further genes annotated to more specific terms (1):
CD226

Identifier: GO:0002727
Synonyms: regulation of NK cell cytokine production
Parent terms: is a regulation of natural killer cell mediated immunity; is a regulation of cytokine production involved in immune response
Regulates: regulates natural killer cell cytokine production
Child terms with annotated genes: positive regulation of natural killer cell cytokine production (1)
